# NONHSAG020169

Organism: Homo sapiens
Source: miEAA, NPInter mature

microRNAs (33):
hsa-miR-4295, hsa-miR-892c-3p, hsa-miR-20b-3p, hsa-miR-302b-3p, hsa-miR-452-3p, hsa-miR-526b-3p, hsa-miR-520b-3p, hsa-miR-106b-3p, hsa-miR-125a-3p, hsa-miR-301b-3p, hsa-miR-433-3p, hsa-miR-302a-3p, hsa-miR-520c-3p, hsa-miR-379-3p, hsa-miR-520d-5p, hsa-miR-520e-3p, hsa-miR-19b-1-5p, hsa-miR-4676-3p, hsa-miR-582-3p, hsa-miR-130a-3p, hsa-miR-520a-5p, hsa-miR-302e, hsa-miR-519d-3p, hsa-miR-106a-3p, hsa-miR-302d-3p,
hsa-miR-5590-3p, hsa-miR-301a-3p, hsa-miR-130b-3p, hsa-miR-373-3p, hsa-miR-93-3p, hsa-miR-454-3p, hsa-miR-372-3p, hsa-miR-3666
